Subarachnoid Hemorrhage
Homo sapiens, Comparative Toxicogenomics Database

Identifier: MESH:D013345

Marker or mechanism genes (14):
- EDNRB (endothelin receptor type B): PMID 8587695
- NTN1 (netrin 1): PMID 29162556
- EDN1 (endothelin 1): PMID 8587695
- UNC5B (unc-5 netrin receptor B): PMID 29162556
- TNF (tumor necrosis factor): PMID 27157545
- PPARG (peroxisome proliferator activated receptor gamma): PMID 29162556
- AIF1 (allograft inflammatory factor 1): PMID 27157545
- MMP9 (matrix metallopeptidase 9): PMID 27157545
- IL6 (interleukin 6): PMID 27157545
- IL1B (interleukin 1 beta): PMID 27157545
- CASP3 (caspase 3): PMID 24602480
- RELA (RELA proto-oncogene, NF-kB subunit): PMID 27157545
- ADORA1 (adenosine A1 receptor): PMID 18950269
- NOS2 (nitric oxide synthase 2): PMID 17053178
